Set: hsa-miR-1231
Species: Homo sapiens
Database: Harmonizome dataset TargetScan Predicted Conserved microRNA Targets
Description: microRNA 1231. microRNAs (miRNAs) are short (20-24 nt) non-coding RNAs that are involved in post-transcriptional regulation of gene expression in multicellular organisms by affecting both the stability and translation of mRNAs. miRNAs are transcribed by RNA polymerase II as part of capped and polyadenylated primary transcripts (pri-miRNAs) that can be either protein-coding or non-coding. The primary transcript is cleaved by the Drosha ribonuclease III enzyme to produce an approximately 70-nt stem-loop precursor miRNA (pre-miRNA), which is further cleaved by the cytoplasmic Dicer ribonuclease to generate the mature miRNA and antisense miRNA star (miRNA*) products. The mature miRNA is incorporated into a RNA-induced silencing complex (RISC), which recognizes target mRNAs through imperfect base pairing with the miRNA and most commonly results in translational inhibition or destabilization of the target mRNA. The RefSeq represents the predicted microRNA stem-loop. [provided by RefSeq, Sep 2009] (NCBI Entrez Gene Database, 100302158)
Link: http://www.targetscan.org/cgi-bin/targetscan/vert_70/targetscan.cgi?mirg=hsa-miR-1231
Set type: microRNA
Association: target gene-microRNA associations predicted using conserved miRNA seed sequences
Measurement: association by computational motif search

Genes (161):
KPNA6, WIPF1, PRKCI, EIF4B, NTNG1, AIF1L, NR2C2, AMPH, TLCD5, MATCAP1, SMAD6, SMARCA2, TNRC18, BTRC, SMAD4, GLG1, GNAI2, PTPN14, NTRK2, SMG6, MECP2, CCDC24, MEGF9, TMEM115, TTC28,
METTL9, IER5L, STRA6, LDAH, MEIS2, PACSIN1, KLF15, TMC5, ATOH8, GIT1, RNF43, CTDSPL, GGCX, MARCHF5, PRKACA, NEFM, MYH10, TOMM40, TBP, KANSL1L, SNRPA, BTG1, PHF24, UBE2N, HDGF,
LMX1B, RBM4, SCD5, JAZF1, SLCO3A1, ANKRD13B, ZFAND3, CCP110, MYO1C, TFAP2A, SF1, NOTCH2, ZRANB2, RALGAPB, NOVA1, ADCYAP1R1, FSTL4, ZNF831, KDM5C, ARID4B, DCX, MAP2K4, EFNB3, CRY2, NCBP1,
SEC23IP, SOX12, TMOD2, DROSHA, BAGE2, BAGE3, PHF13, ABTB2, NACC2, CACNA2D2, EPB41L1, EPC2, OSGIN2, SPATS2L, RNPEPL1, KHDRBS1, IPO9, ONECUT2, CSNK1D, PODN, FOXK1, PRDM16, DPH3, SOX11, SORCS3,
ADAP2, DENND5B, KCNJ9, SORCS1, SIX3, TMEM132C, KCMF1, ACVR1C, SRGAP2, PECAM1, CC2D1A, PTP4A1, PIK3R1, PPARGC1B, CLTC, TMF1, TNFSF15, METTL6, RABGEF1, PPP3CA, RBM24, FRMPD4, LRATD2, UTP14C, MOCS1,
SNRK, GLP1R, CRISPLD2, FZD4, CREBBP, HOXC5, TSPAN2, IGFBP5, AMD1, ATG7, TEAD1, DPYSL5, IP6K1, STN1, ZBTB47, GPAM, DPYSL3, LMBR1, SUSD6, ZDHHC18, BCL2, KLF12, ESR1, FGF7, GSK3B,
BNC2, RORA, MBNL1, ZNF148, NLN, TRPM7, RASGRF1, NFIA, AAK1, ZIC1, FAM120C
